Organism: Dictyostelium discoideum
Source: Gene Ontology annotations
Aspect: molecular function
Evidence codes: IBA biological aspect of ancestor

Genes annotated directly (2):
- DDB_G0279755 (OB fold-containing protein, nucleic acid binding): enables, IBA
- fbl (rRNA 2'-O-methyltransferase): enables, IBA

GO term: histone H2AQ104 methyltransferase activity
Catalysis of the reaction: L-glutamine(104)-[histone H2A] + S-adenosyl-L-methionine = N(5)-methyl-L-glutamine(104)-[histone H2A] + S-adenosyl-L-homocysteine + H+. Note that this corresponds to Q105 in yeast.
Identifier: GO:1990259
Synonyms: histone glutamine methylase activity; histone glutamine methyltransferase activity; histone-glutamine methyltransferase activity; histone-glutamine N-methyltransferase activity
Parent terms: is a protein-glutamine N-methyltransferase activity; is a histone H2A methyltransferase activity
